46,XY sex reversal 1
Rattus norvegicus, Rat Genome Database disease ontology annotations

A 46 XY sex reversal characterized by an XY karyotype, phenotypically female genitalia and failure to develop secondary sexual characteristics at puberty including menstruation that has material basis in hemizygous mutation in SRY on chromosome Yp11.2.

Identifier: DOID:0111778
Synonyms: 46,XY gonadal dysgenesis, complete, SRY-related; 46,XY sex reversal, SRY-related; Gonadal Dysgenesis, Xy Female Type; SRXY1
Parent terms: is a Y-linked monogenic disease; is a 46,XY complete gonadal dysgenesis; is a Ovotesticular Disorders of Sex Development
Evidence codes: ISO sequence orthology

Genes annotated directly (1):
- Sry (sex determining region Y): ISO from OMIM; ISO from ClinVar PMID:10670762
